Cstf3
Mus musculus, miEAA, miRTarBase mature

microRNAs (4):
mmu-miR-377-3p mmu-miR-466o-3p mmu-miR-3074-5p mmu-miR-466m-3p
